Lmo2 complex
Homo sapiens, Harmonizome dataset MotifMap Predicted Transcription Factor Targets

Set type: transcription factor
Association: target gene-transcription factor associations predicted using known transcription factor binding site motifs
Measurement: association by computational motif search

Genes (25):
- AKAP8L (A-kinase anchoring protein 8 like)
- ALDOA (aldolase, fructose-bisphosphate A)
- AQP2 (aquaporin 2)
- ARHGEF1 (Rho guanine nucleotide exchange factor 1)
- BHLHE22 (basic helix-loop-helix family member e22)
- CACNA2D3 (calcium voltage-gated channel auxiliary subunit alpha2delta 3)
- CALHM5 (calcium homeostasis modulator family member 5)
- DNAJB2 (DnaJ heat shock protein family (Hsp40) member B2)
- EPAS1 (endothelial PAS domain protein 1)
- ERBB3 (erb-b2 receptor tyrosine kinase 3)
- FKBP2 (FKBP prolyl isomerase 2)
- GRID2 (glutamate ionotropic receptor delta type subunit 2)
- HNF4G (hepatocyte nuclear factor 4 gamma)
- ID2 (inhibitor of DNA binding 2)
- JARID2 (jumonji and AT-rich interaction domain containing 2)
- KANK1 (KN motif and ankyrin repeat domains 1)
- MIR1205 (microRNA 1205)
- MIR3605 (microRNA 3605)
- PLB1 (phospholipase B1)
- RGL3 (ral guanine nucleotide dissociation stimulator like 3)
- SAMD15 (sterile alpha motif domain containing 15)
- SNORA67 (small nucleolar RNA, H/ACA box 67)
- TRIM15 (tripartite motif containing 15)
- USP9X (ubiquitin specific peptidase 9 X-linked)
- ZNF391 (zinc finger protein 391)
